PMC9051620-mmc5.xlsx-B DiffBind Q E-10 ESF ESFhyp UP-feature
Homo sapiens, Enrichr library Rummagene signatures

Study: PMC9051620
Set type: gene sets mined from supplementary tables of open-access papers
Resource: https://rummagene.com/

Labelled up (329):
ABTB3, ACADL, ADAM22, ADAM23, ADAMTS3, ADCY1, ADCY2, ADCY5, ADM2, ADRA2A, ADRA2C, ADRB1, AIF1L, AK4, AK4P3, ALDH5A1, ALK, ALOX5, ALX4, ANK1, ANKRD6, ANKS1B, ARFGEF3, ARNT2, ASNS,
ASPNAT, ASTN2, ATP8A2, AVPR1A, B3GAT2, B3GNT5, B4GALNT3, BACH2, BARHL2, BARX2, BCL11B, BHLHE22, BICDL1, BMP6, CACNA1D, CACNA2D3, CACNG4, CALB2, CAMK1D, CAMSAP3, CCNA1, CCSER1, CD8A, CDH22, CDH6,
CDHR1, CELSR1, CHD5, CHD7, CHDH, CHST1, CLMN, CNKSR2, COCH, COL23A1, CRLF1, CSGALNACT1, CSMD2, CTXND1, CXADR, CXCR4, CYP26A1, DCHS2, DENND11, DLX6, DMRTA1, DOC2B, DOK6, DPYSL5, DTNA,
DUSP26, DYNC1I1, EBF2, EBF3, ELAPOR2, ELOVL7, ENTREP1, ENTREP2, EPB41L4B, EPHB6, ERBB4, ERC2, ETNPPL, F2RL1, FAM131B, FAM181B, FAM184B, FAM43B, FAM78B, FBLL1, FGD4, FGF18, FGFR3, FLT3, FMNL1,
FOXE1, FOXF2, FOXN4, FOXP2, FOXQ1, FRMPD1, FZD3, FZD8, GABBR2, GADD45G, GALNT12, GAREM1, GDF6, GDNF, GHR, GJB3, GJD2, GNAL, GPC5, GPR27, GPR63, GPRIN2, GRB10, GRB14, GRID1,
GRM8, GSG1L, GUCY1A1, GUCY1A2, HDAC9, HIVEP3, HMX2, HNF4G, HRK, HS6ST3, IGDCC3, IGFBPL1, IGSF3, IGSF9, ILDR2, INHBB, INSM1, INSYN1, INSYN2A, IQGAP2, IRX3, ISM1, ITGA11, KCNB2, KCNG1,
KCNH2, KCNH8, KCNK13, KCNK9, KCNQ3, KCNQ4, KCNQ5, KCTD1, KCTD12, KCTD15, KIAA0040, KLHL32, KSR2, LDLRAD4, LGI2, LGR5, LONRF2, LONRF3, LRATD2, LRFN2, LRP2, LRRC7, MAFB, MAP3K21, MAP3K9,
MAPK4, MARK1, MAST4, MCTP1, MECOM, MED12L, MEGF11, METTL24, MGAT3, MGAT4A, MINAR1, MIXL1, MMP15, MN1, MRAP2, MTNR1A, NGFR, NKAIN1, NKAIN2, NKD1, NKX2-8, NKX6-2, NOVA1, NRCAM, NRG1,
NRG2, NRG4, NTN1, NTNG1, OTUD7A, P2RY1, PALM, PARM1, PCBP3, PCDH1, PCDH17, PCOLCE2, PCSK5, PDE3B, PDE8B, PDZD2, PGBD5, PHF21B, PIK3AP1, PIP5K1B, PLEKHH1, PLXDC2, PLXNA2, PLXNC1, PNMA2,
POU3F2, POU4F2, PPFIA2, PPFIA4, PPM1E, PPM1H, PPP1R14C, PPP2R2C, PRDM16, PRKAA2, PRR15, PRR18, PSD4, PTPN3, PTPRU, PTPRZ1, RAI2, RARRES2, RASGEF1C, RAVER2, RBM20, RELN, RET, RGMA, RGS7BP,
RHOU, RIMKLA, RIPPLY2, RNF125, ROR1, RORA, RPRML, RRAGD, RUNDC3B, SALL3, SAMD5, SEMA5B, SERPINE2, SFMBT2, SH3GL3, SLC13A5, SLC16A10, SLC18A3, SLC22A15, SLC35D3, SLC7A5, SLIT3, SLITRK3, SMIM20, SMIM32,
SNAP91, SNED1, SORCS2, SOX18, SOX2, SOX21, SOX9, SP8, SPTSSB, SRSF12, ST6GAL1, ST6GAL2, ST8SIA6, STK32B, STON2, SUSD4, SUSD5, SYT10, SYT15, SYT15B, TACR1, TBC1D30, TCF24, TESC, TGFA,
TGFBI, THSD7A, TLCD4, TLL1, TM6SF1, TMCC3, TMEM132B, TMEM163, TMEM74, TMEM74B, TRABD2B, TRIM67, TRIM71, TTC9, TTPA, UGT8, UNC5A, VGLL2, VLDLR, VWA5B2, WIPF3, WNK2, WNT11, WNT9A, ZBTB16,
ZIC2, ZIC5, ZNF423, ZNF704
